Organism: Escherichia coli K-12
Source: Gene Ontology annotations
Aspect: molecular function
Evidence codes: IDA direct assay; IEA electronic annotation

Genes annotated directly (1):
- mhpE: enables, IDA PMID:9758851; IEA

GO term: 4-hydroxy-2-oxovalerate aldolase activity
Catalysis of the reaction: 4-hydroxy-2-oxopentanoate = acetaldehyde + pyruvate.
Identifier: GO:0008701
Parent terms: is a oxo-acid-lyase activity
